Organism: Homo sapiens
Source: Enrichr library Rummagene signatures
Set type: gene sets mined from supplementary tables of open-access papers
Resource: https://rummagene.com/

Labelled down (63):
- HAMP (hepcidin antimicrobial peptide)
- HIF1A (hypoxia inducible factor 1 subunit alpha)
- HNRNPAB (heterogeneous nuclear ribonucleoprotein A/B)
- IRF7 (interferon regulatory factor 7)
- JUN (Jun proto-oncogene, AP-1 transcription factor subunit)
- MED1 (mediator complex subunit 1)
- MKKS (MKKS centrosomal shuttling protein)
- MTA1 (metastasis associated 1)
- MYBBP1A (MYB binding protein 1a)
- MYBL2 (MYB proto-oncogene like 2)
- NFYC (nuclear transcription factor Y subunit gamma)
- NKX6-1 (NK6 homeobox 1)
- NOS1 (nitric oxide synthase 1)
- NPNT (nephronectin)
- NR2F6 (nuclear receptor subfamily 2 group F member 6)
- OTX1 (orthodenticle homeobox 1)
- OVOL1 (ovo like transcriptional repressor 1)
- PATZ1 (POZ/BTB and AT hook containing zinc finger 1)
- PAWR (pro-apoptotic WT1 regulator)
- PBX1 (PBX homeobox 1)
- PCK1 (phosphoenolpyruvate carboxykinase 1)
- PINK1 (PTEN induced kinase 1)
- PIR (pirin)
- PLA2G1B (phospholipase A2 group IB)
- PRKD2 (protein kinase D2)
- PROX1 (prospero homeobox 1)
- PTPA (protein phosphatase 2 phosphatase activator)
- PTPN22 (protein tyrosine phosphatase non-receptor type 22)
- RAF1 (Raf-1 proto-oncogene, serine/threonine kinase)
- RB1CC1 (RB1 inducible coiled-coil 1)
- RHOG (ras homolog family member G)
- RPLP0 (ribosomal protein lateral stalk subunit P0)
- RPLP0P6 (ribosomal protein lateral stalk subunit P0 pseudogene 6)
- RUVBL2 (RuvB like AAA ATPase 2)
- SETD7 (SET domain containing 7, histone lysine methyltransferase)
- SIRT6 (sirtuin 6)
- SMAD1 (SMAD family member 1)
- SMARCD3 (SWI/SNF related BAF chromatin remodeling complex subunit D3)
- SMO (smoothened, frizzled class receptor)
- SNRPA (small nuclear ribonucleoprotein polypeptide A)
- SOX8 (SRY-box transcription factor 8)
- STAT1 (signal transducer and activator of transcription 1)
- SUPT5H (SPT5 homolog, DSIF elongation factor subunit)
- TADA3 (transcriptional adaptor 3)
- TAF11 (TATA-box binding protein associated factor 11)
- TAF8 (TATA-box binding protein associated factor 8)
- TARBP2 (TARBP2 subunit of RISC loading complex)
- TET2 (tet methylcytosine dioxygenase 2)
- TFE3 (transcription factor binding to IGHM enhancer 3)
- TNIP2 (TNFAIP3 interacting protein 2)
- TOB2 (transducer of ERBB2, 2)
- TOP1 (DNA topoisomerase I)
- TRAF7 (TNF receptor associated factor 7)
- TRIM24 (tripartite motif containing 24)
- TRIM62 (tripartite motif containing 62)
- U2AF2 (U2 small nuclear RNA auxiliary factor 2)
- USP16 (ubiquitin specific peptidase 16)
- USP21 (ubiquitin specific peptidase 21)
- VTN (vitronectin)
- XRCC6 (X-ray repair cross complementing 6)
- YAP1 (Yes1 associated transcriptional regulator)
- ZBED6 (zinc finger BED-type containing 6)
- ZMIZ2 (zinc finger MIZ-type containing 2)

Set: PMC6547541-13059 2019 1713 MOESM2 ESM.xlsx-PageRank DN-Unnamed 61
Study: PMC6547541
